Organism: Bos taurus
Source: Gene Ontology annotations
Aspect: biological process
Evidence codes: IEA electronic annotation; ISS sequence or structural similarity

Genes annotated directly (2):
- BAP1 (BRCA1 associated deubiquitinase 1): involved in, IEA
- F2RL1 (F2R like trypsin receptor 1): involved in, IEA; ISS

Further genes annotated to more specific terms (23):
NFKBIZ, MEF2C, PTPRC, ICAM3, CD19, CTPS1, RASGRP1, NPR3, EMP2, CD79A, FKBP1B, HELLS, MSN, CSF1R, ELF4, FKBP1A, GJA1, HMGB1, VAV1, CD40LG, TNFSF18, CD180, CD70

GO term: leukocyte proliferation
The expansion of a leukocyte population by cell division.
Identifier: GO:0070661
Parent terms: is a cell population proliferation
Child terms with annotated genes: osteoclast proliferation (1); mononuclear cell proliferation (21); macrophage proliferation (1)
